microRNA set: CAGUAUU
Species: Mus musculus
Database: miEAA, miRBase Seed family mature

microRNAs (1):
- mmu-miR-16-1-3p
